Gene list: Jervell-Lange Nielsen Syndrome
Species: Homo sapiens
Database: Harmonizome dataset DisGeNET Gene-Disease Associations
Description: OMIM mapping confirmed by DO. [SN]. (Human Disease Ontology, DOID_2842)
Link: https://www.disgenet.org/browser/0/1/0/C0022387
Set type: disease
Association: gene-disease associations curated from genetic association studies
Measurement: genetic association by data aggregation from genome-wide association and other genetic association studies

Genes (10):
- GAST (gastrin)
- HFE (homeostatic iron regulator)
- KCNE1 (potassium voltage-gated channel subfamily E regulatory subunit 1)
- KCNE2 (potassium voltage-gated channel subfamily E regulatory subunit 2)
- KCNH2 (potassium voltage-gated channel subfamily H member 2)
- KCNQ1 (potassium voltage-gated channel subfamily Q member 1)
- KCNQ4 (potassium voltage-gated channel subfamily Q member 4)
- LOC102723475 (potassium voltage-gated channel subfamily E regulatory subunit 1B)
- NT5E (5'-nucleotidase ecto)
- SCN5A (sodium voltage-gated channel alpha subunit 5)
